Set: extracellular matrix part
Species: Homo sapiens
Database: Harmonizome dataset COMPARTMENTS Curated Protein Localization Evidence Scores
Description: Any constituent part of the extracellular matrix, the structure lying external to one or more cells, which provides structural support for cells or tissues; may be completely external to the cell (as in animals) or be part of the cell (as often seen in plants). (Gene Ontology, GO_0044420)
Set type: cellular component
Association: protein-cellular component associations by integrating evidence from manual literature curation
Measurement: association by literature curation

Genes (181):
COL12A1, COL4A1, COL4A2, COL4A3, HSPG2, TINAG, COL13A1, LAMA1, LAMA2, COL17A1, COL4A4, LAMA3, ADAMTSL5, LUM, COL5A3, COL11A2P1, ADAMTS10, AGRN, ANG, COL19A1, MFAP1, COL11A1, COL15A1, SNCA, ODAM,
LAMA4, LAMA5, COL7A1, LAMC2, LAMC3, LAMB4, LAMB2, LAMB3, LAMB1, LAMC1, COL14A1, DAG1, COL11A2, FBN1, NID2, COL6A1, COL1A2, MFAP4, COL4A5, THBS4, COL9A1, COL8A1, COL4A6, NID1, COL8A2,
COL16A1, EFEMP2, APLP1, LOXL2, COL1A1, FBN2, ERBIN, ACHE, COL10A1, COL2A1, COLQ, USH2A, COL18A1, COL3A1, COL9A2, SMC3, COL9A3, ELN, P3H2, DST, COL5A2, COL5A1, COL6A3, C1QTNF2, C1QA,
MFRP, EMILIN2, C1QC, C1QTNF9B, SFTPA1, SFTPA2, COL24A1, EGFL6, COLEC12, COLEC10, COL20A1, EMID1, CTHRC1, EDA, C1QL4, C1QL3, WDR33, C1QL2, C1QL1, COL23A1, C1QTNF6, COL6A6, C1QTNF8, C1QTNF9, C1QTNF5,
SMOC2, SMOC1, C1QTNF7, C1QTNF1, C1QTNF3, MBL2, SCARA3, HMCN1, GLDN, FCN2, FCN1, COL22A1, VWC2, ANXA2, SPARC, COL25A1, LAD1, FCN3, COL28A1, GRIN1, NTN4, MSR1, COL6A2, COL6A5, EMILIN1,
VWA1, MARCO, COL21A1, OTOL1, SFTPD, CCBE1, COLEC11, FREM1, AMTN, COL26A1, FREM3, C1QB, ADIPOQ, VWA2, CST3, EGFLAM, ENTPD2, ALB, ENTPD1, RELL2, TNR, ADAMTS1, TGFBI, COL27A1, NTN1,
DCN, THBS2, ITGB1, ITGB4, FREM2, TIMP1, SLC1A3, RUNX1T1, PTPRZ1, DLG1, CASK, FBLN1, MMRN2, PAPLN, LOX, FGF9, SPN, THSD4, NPNT, PRSS12, FBLN5, CDH8, ITGA6, CCDC80, TNC,
MFAP2, MFAP5, TIMP3, TIMP2, RUNX1, FN1
